Organism: Homo sapiens
Source: DisGeNET, all sources
Class: Disease or Syndrome

Score 0.1 to 0.3 (6):
- MYO5B (myosin VB)
- CUL3 (cullin 3)
- KLHL3 (kelch like family member 3)
- WNK1 (WNK lysine deficient protein kinase 1)
- WNK4 (WNK lysine deficient protein kinase 4)
- SNHG22 (small nucleolar RNA host gene 22)

Score below 0.1, mostly text-mined (6):
REN, APCS, SH2D1A, MTAP, RAPGEF5, CNPY2

Disease: Hyperchloremia
UMLS: C0085679
